Phenotype: pericyte
Species: Danio rerio
Database: ZFIN single-gene phenotypes, by affected structure or process
Description: An elongated, contractile cell found wrapped about precapillary arterioles outside the basement membrane. Pericytes are present in capillaries where proper adventitial and muscle layer are missing (thus distinguishing this cell type from adventitial cells). They are relatively undifferentiated and may become fibroblasts, macrophages, or smooth muscle cells.
Identifier: ZFA:0009112
Synonyms: pericytes; perivascular cell
Parent terms: is a mural cell
Aspect: zebrafish anatomy

Genes whose perturbation gives this phenotype (5):
- cd248a (CD248 molecule, endosialin a): (increased amount) cd248a<cc11/cc11> ZDB-PUB-250318-14; (cell population proliferation decreased occurrence) cd248a<cc11/cc11> ZDB-PUB-250318-14
- foxc1a (forkhead box C1a): (decreased amount) foxc1a<ua1017/ua1017> ZDB-PUB-190615-13
- foxf2b (forkhead box F2b): (cell development decreased occurrence) foxf2b<ca23/ca23> ZDB-PUB-160414-13; (cell development decreased occurrence) foxf2b<ca22/ca22> ZDB-PUB-160414-13
- pdgfrb (platelet-derived growth factor receptor, beta polypeptide): (cell division increased frequency) pdgfrb<ion33dTg/ion33dTg>; c369Tg/c369Tg; ion252dTg/ion252dTg; um13Tg/um13Tg ZDB-PUB-240105-21
- spock1 (SPARC (osteonectin), cwcv and kazal like domains proteoglycan 1): (basement membrane decreased thickness) spock1<hm41/hm41> ZDB-PUB-230713-39
